hsa-miR-101-3p (part 1 of 3)
Homo sapiens, DIANA-TarBase v9

Targets supported by Chimeric fragments (20):
- CADM1 (cell adhesion molecule 1)
- CHD4 (chromodomain helicase DNA binding protein 4)
- DPH3 (diphthamide biosynthesis 3)
- FBXL3 (F-box and leucine rich repeat protein 3)
- GSKIP (GSK3B interacting protein)
- HPRT1 (hypoxanthine phosphoribosyltransferase 1)
- INTS14 (integrator complex subunit 14)
- KRT10 (keratin 10)
- MAP7D1 (MAP7 domain containing 1)
- MORF4L2 (mortality factor 4 like 2)
- MT-ND3 (mitochondrially encoded NADH dehydrogenase 3)
- MT-ND4 (mitochondrially encoded NADH dehydrogenase 4)
- OCIAD2 (OCIA domain containing 2)
- PAIP2 (poly(A) binding protein interacting protein 2)
- RAB33B (RAB33B, member RAS oncogene family)
- RNASEH2B (ribonuclease H2 subunit B)
- RPL23 (ribosomal protein L23)
- VEGFA (vascular endothelial growth factor A)
- ZBTB8A (zinc finger and BTB domain containing 8A)
- ZCCHC14 (zinc finger CCHC-type containing 14)

Targets supported by Chimeric fragments, HITS-CLIP (19):
CAB39 CHML CREBL2 EXOC8 GAS1 GFPT1 ID4 METAP2 NOTCH2 NPTX1 NUDT19 PCBP1 PRELID3B SKIDA1 SLC7A11 SNX10 UBE2D3 UBE2N ZBTB4

Targets supported by Chimeric fragments, HITS-CLIP, Microarrays (1):
AGGF1

Targets supported by Chimeric fragments, HITS-CLIP, Microarrays, Other, PAR-CLIP, RNA-Seq, Western Blot, qPCR (1):
ATP5F1B

Targets supported by Chimeric fragments, HITS-CLIP, Microarrays, PAR-CLIP (2):
- CCND2 (cyclin D2)
- MLEC (malectin)

Targets supported by Chimeric fragments, HITS-CLIP, Microarrays, PAR-CLIP, RNA-Seq (3):
CERS2 CDKN1A MOB4

Targets supported by Chimeric fragments, HITS-CLIP, Microarrays, PAR-CLIP, RNA-Seq, qCLASH (1):
- FZD6 (frizzled class receptor 6)

Targets supported by Chimeric fragments, HITS-CLIP, Microarrays, PAR-CLIP, qCLASH (1):
DDIT4

Targets supported by Chimeric fragments, HITS-CLIP, PAR-CLIP (43):
- CEP43 (centrosomal protein 43)
- SPATA2 (spermatogenesis associated 2)
- PDIA6 (protein disulfide isomerase family A member 6)
- SOX4 (SRY-box transcription factor 4)
- NR1D2 (nuclear receptor subfamily 1 group D member 2)
- WDR3 (WD repeat domain 3)
- STK4 (serine/threonine kinase 4)
- DDX17 (DEAD-box helicase 17)
- PPP1R12A (protein phosphatase 1 regulatory subunit 12A)
- ARID1A (AT-rich interaction domain 1A)
- NUFIP2 (nuclear FMR1 interacting protein 2)
- ZNF792 (zinc finger protein 792)
- PLAG1 (PLAG1 zinc finger)
- SF3B3 (splicing factor 3b subunit 3)
- AMMECR1L (AMMECR1 like)
- POU2F1 (POU class 2 homeobox 1)
- DCTD (dCMP deaminase)
- ITGAV (integrin subunit alpha V)
- POGK (pogo transposable element derived with KRAB domain)
- ZIC5 (Zic family zinc finger 5)
- MAPK1 (mitogen-activated protein kinase 1)
- FEM1C (fem-1 homolog C)
- EIF4G2 (eukaryotic translation initiation factor 4 gamma 2)
- ADSS2 (adenylosuccinate synthase 2)
- ZCCHC2 (zinc finger CCHC-type containing 2)
- SSH2 (slingshot protein phosphatase 2)
- CLTC (clathrin heavy chain)
- SLC30A7 (solute carrier family 30 member 7)
- MED13 (mediator complex subunit 13)
- KDM6B (lysine demethylase 6B)
- ZBTB10 (zinc finger and BTB domain containing 10)
- RHOA (ras homolog family member A)
- PLEKHA1 (pleckstrin homology domain containing A1)
- KIF5B (kinesin family member 5B)
- CD2AP (CD2 associated protein)
- CENPQ (centromere protein Q)
- RBL1 (RB transcriptional corepressor like 1)
- HSP90AB1 (heat shock protein 90 alpha family class B member 1)
- MPHOSPH8 (M-phase phosphoprotein 8)
- TM9SF3 (transmembrane 9 superfamily member 3)
- SC5D (sterol-C5-desaturase)
- PLAGL2 (PLAG1 like zinc finger 2)
- KCTD10 (potassium channel tetramerization domain containing 10)

Targets supported by Chimeric fragments, HITS-CLIP, PAR-CLIP, RNA-Seq (6):
LZIC, NSD1, RHOB, TMED5, TNPO1, ZMAT3

Targets supported by Chimeric fragments, HITS-CLIP, PAR-CLIP, qCLASH (3):
ZFP36L2, PDE7A, QSER1

Targets supported by Chimeric fragments, HITS-CLIP, RNA-Seq (1):
VAT1

Targets supported by Chimeric fragments, Microarrays, PAR-CLIP, RNA-Seq (1):
CYB561D2

Targets supported by Chimeric fragments, PAR-CLIP (8):
ADM, APH1A, BIRC5, CBFB, GCH1, MEX3C, NUP62, TUBA1C

Targets supported by HITS-CLIP (3193):
DUSP18, ODR4, HNRNPM, ZNF382, RYR2, DDAH2, PPP1CB, EGLN2, MGAT5, FKBP5, TRIM59-IFT80, FBXO3, SEC22B, CAMK2A, ST8SIA5, APC2, ENTPD5, DPP6, MSL1, LGI2, MAP1LC3B, IFITM1, BTN3A3, MORF4L1, TRAPPC11,
FANCI, CEP55, RANBP10, DYNC1I1, NR2F1, GAPVD1, UTRN, ARHGEF26, ENSG00000289503, SYNDIG1, HNRNPUL2-BSCL2, ENSG00000288725, DTNA, MID2, IQCJ-SCHIP1, CACNB4, TRHDE, EDIL3, ST8SIA3, ECPAS, NSF, CWC15, CDK17, DNAJB12, FSTL1,
PCDHA6, TCP11L2, PTPN4, ARL6IP6, TMEM178A, ASPH, SLC66A3, ZNF677, HMGXB4, RNF208, UBQLN2, DLG2, CPLANE1, TAF8, ENSG00000284946, P2RX5, MRPL38, UBXN4, ANKRA2, SPAST, POMGNT2, PIK3CA, VPS50, CDH11, CHN1,
LIMS3, LASP1NB, SEPTIN7, TNFSF10, PPP5C, PLXNA4, CPQ, RHBDF1, MYO3A, ZNF521, ENSG00000284952, LEMD3, ENSG00000266302, EBAG9, SLITRK3, DLC1, NAA50, RNF146, HNRNPA3, UNC79, ARHGAP11A-SCG5, ENSG00000203546, CIT, MYCBP, ZNF326,
UQCRB, NDUFAF5, YWHAZ, NFKB1, ABCE1, RAD51, SMARCC1, CYBRD1, CRISPLD1, GIMAP5, ALCAM, ST8SIA4, CLASP2, MARF1, CRP, POMK, ORC5, HADHA, CCNE2, UNC50, P4HA1, NUDT3, ZBED8L, B3GALNT1, ELF3,
AMY2B, PLPPR4, CRNKL1, TRMT11, GK5, NRN1, SLC32A1, ENSG00000282278, ABCA2, GK2, CEBPD, DNAJC10, HAPLN1, RFTN2, RPS6KA3, ENSG00000125695, ANKRD26, ESR1, APPL2, ZNF274, UBL5, PEAK1, SH3BGRL, FGD4, CLCN3,
MADD, TIMM44, PCDH20, SERPINB1, ZFYVE28, PPP2R5D, RGS4, MPC1, BCR, GALNT10, BMP2K, ATG2B, HIBCH, DNAH7, TUBGCP4, FBXL4, GIMAP1-GIMAP5, PSMA5, SEPTIN6, CPNE4, DNALI1, MMADHC, TTC39B, FAR2, EHD3,
ITM2A, TTC19, CABLES2, NRBP1, SCFD1, EPHA1, CNIH1, DNAJC13, RGS7BP, WDR31, ZNF808, ZNF22, ATP1A3, GRIA2, BEX5, SLIT3, SOAT1, MAPKAPK5, GNAI3, BTN3A1, BMP6, PLPPR5, VPS35, RASD1, ZNF724,
GMPR2, IRF2BPL, TIAM1, COG7, ZHX3, SLC24A2, POLE4, RC3H1, SLC41A2, STX3, ZNF606, TRIM47, MXD4, FAM133A, RPS6KA5, PDLIM5, TENM4, GREM1, FGF14, DNAJC25, TMEM128, TARS1, SUGT1, HAUS1, HLA-DRB1,
EDC4, SYT6, ACO1, CSTF1, MYH4, KCNB2, CECR2, NDST3, AK6, MCTS1, CERS5, ABHD5, ACTR6, EPS8, FOXA2, TUBD1, TMEFF1, PHTF2, EPCAM, DIS3L, RIC3, BMAL1, AP4E1, FAM171B, MRPS10,
NDC80, ECHS1, PPM1H, CCP110, LTAP1, L3MBTL3, SPSB1, ENSG00000285953, DIPK1A, ZNF860, CNTN2, PLRG1, YAF2, PTPRB, DCAF13, TTC28, DCTN5, HAT1, TTF1, KLHL3, COPS7A, SYNJ2, DPYSL2, GON4L, CACNA1G,
GNL1, TFAP2C, MPHOSPH10, LHFPL3, MLKL, CSF3, USP6, C15orf61, THOC1, KCNF1, RBFOX2, KNL1, CTTNBP2NL, TMEM126B, P2RX2, PIP4K2C, MAP10, RPL18A, RAB4B-EGLN2, ATG2A, ENSG00000261582, TSHZ2, EEF2K, GFPT2, KAT7,
FBXO42, USP45, TRIO, RAB5B, MGAT4C, PCDHAC2, ADAMTS1, NDUFAF1, ARPC5, PPM1E, RAPGEF1, PROX1, RAB3B, MYB, ACADSB, PROS1, RFX3, HERC4, UVRAG, KLF9, INPP5D, CNNM4, CEP295, TAF11, SH3BP5,
TBC1D1, IK, ZFYVE9, PCDHGB4, COL4A2, PHF20L1, SMPD2, MARCHF7, ARMCX5, ZNF268, KEAP1, TOX, TJP1, P3H1, PIK3C3, NUMB, SLITRK5, MRPL35, ATP2B4, OGN, C9orf40, ENSG00000269242, CENPI, SPAG9, NCLN,
TANK, MTCL3, POC1B, NCOA1, SLC25A32, HSPA4L, GABPB2, TXLNG, TMEM132D, TBCD, TM7SF3, DOT1L, MYH7, EHMT2, APEX2, TMEM33, FKBP3, GOLGA8A, BCLAF3, RNF40, ARHGAP28, RIMKLB, NFYA, RABGGTB, SNRNP200,
VPS11, ACP3, PAQR9, HES6, SH3PXD2A, ENSG00000288640, ATR, PPIP5K2, NFE2L3, SCD5, EPHA5, HM13, TP53RK, ITGB1BP1, PAPSS1, ZNF697, PRKRA, KNDC1, MCTP2, MRPL48, RPL37, FOCAD, GHITM, KLHDC1, ENSG00000254536,
SEMA3G, ZFYVE1, LYST, VPS54, TMEM219, TMEM109, CHD9, GPR107, SS18L1, MYLK, WWOX, RUBCNL, KCNH2, DYNC1I2, BAMBI, ENSG00000272410, PARP6, MRO, MAPRE3, TF, CDK14, MPI, SLC25A11, SST, SLMAP,
ABTB3, ENSG00000285625, FASTKD5, MAP3K21, GLRX2, MTG1, MVB12B, ARSJ, SCN3A, DTD2, GUCY1B1, ENSG00000289694, RPIA, BTRC, WNK3, EML1, SCAPER, TNR, HAS2, PCMTD1, PCDHGA12, DOP1B, TTC34, UBAP2, TM6SF1,
LOC114841035, MIMS1, ZNF385B, MED24, ANK3, ENSG00000198211, SOS1, PRKAR1B, SLC45A1, CUL5, PCDHGB2, KRT6C, LONRF2, PXDN, TP53BP2, PCDH11Y, WDR45B, GPR137B, KIF21A, PSMB4, ARFGEF1, DHX37, CNOT6, ARNT, CDCA7L,
TSNAX, ENSG00000259529, STXBP5, HERC2, DLGAP2, CEP76, GFM2, CNTN3, ITPKB, TC2N, ARK2C, ZDHHC14, HEY1, TSTD2, UNC80, CMIP, EXOC4, ZYG11B, CDK12, IL6ST, TMEM231, DPP4, KANSL1L, NOTCH3, GPATCH3,
DGKB, RAB3C, PDCD6-AHRR, PCDHGA2, SCCPDH, RALGPS1, UBFD1, ARMCX1, TLNRD1, CAMK2G, ESRP2, AFG2A, SEMA3E, RAD17, RALGAPA1, DPYD, TCF12, SLC43A1, PRKAA2, SMC5, RIMOC1, ARRDC1, ANOS1, SOCS6, DGKZ,
GCC2, PCDHB4, SLC5A6, PGM2L1, CDH10, AGBL5, TRMT13, LYN, GLG1, SLC9A9, ING4, TRPM3, PLCL1, CPT2, DCAF12L2, HSF2, ATRN, SLC7A14, MTOR, TCAF1, HCLS1, IFT80, PPP3CB, RPL32, CDC42BPA,
PRELP, ZEB2, RGS14, MCCC1, FGFR2, ARHGEF10L, DPY19L4, RSPO2, RUNDC3B, NBEAL1, MINAR1, WTAP, HDLBP, SNX25, ARHGAP35, USO1, SYNJ1, RETREG3, NUP93, RUNDC1, CAPRIN2, WWC2, HNRNPC, H2BC7, SENP1,
KCND3, CREB5, CEP162, NSMAF, ZNF485, MAP3K12, INTS2, ARNT2, FOXQ1, DNAJC3, TAF13, MCTP1, MEMO1, MAN2C1, CEP57L1, PROK2, AGPAT3, KCNA3, OSBPL3, CPD, VAMP7, CEP85L, FAM8A1, NOL11, AARSD1,
ERF, ENSG00000285542, SNX24, KCNK10, SUSD6, POLR2D, ZNF331, GOLT1B, TLCD4, ROR1, TDRD1, ZBTB26, CALCRL, GNG3, KRIT1, ZNF652, L2HGDH, CLOCK, NR4A1, PREP, LRATD2, ADAMTS17, DOCK7, FLRT2, GPR85,
ENSG00000258653, CYP7B1, ACTR3, OPHN1, COPB1, RAP1A, UFM1, USF2, CSPG5, FAM120A, MYT1L, CNOT8, PPP1R12B, LHFPL4, COL4A5, PNMA2, SLFN14, ST3GAL2, KLHDC10, FBXL20, ADAM28, BCAT1, RPH3A, ERP44, C18orf54,
CRLF3, ELAPOR2, FARP2, NAA16, EPB41L3, CNOT11, EBF1, ENSG00000261147, EIF3A, HTR2A, ZMYM4, STON1, TBC1D23, HSPH1, NOL3, SLCO5A1, UFL1, HDGFL3, ENSG00000285901, TP63, MLLT11, LDLRAD4, PTPRO, MEGF10, RARG,
PRRG1, ZNF607, GATA3, ECT2, CPLX1, SLC30A4, MTDH, CTSZ, INSYN1, EXOC6B, ABLIM1, DNAL1, CMTR1, MCFD2, HSPBP1, WDPCP, RFT1, MPZL1, RXRA, AKAP5, PHAF1, BHLHE22, HEATR1, PSMD14, AKAP9,
ADAM22, PCDHGA9, SLC2A13, XK, NRCAM, RAB28, SHISA7, EHF, KCNMB4, MIA-RAB4B, ADAM23, TCF4, ECE1, PDCD7, SRRM2, MATR3, RHOD, XIAP, AP1AR, AURKA, POFUT1, RMDN1, GLI3, UTP15, SPTAN1,
WDFY2, TMEM170B, MID1, AGPAT4, UBE2B, TPP2, CEACAM6, SEMA6C, XRCC6, RFX5, PECAM1, RSRP1, NRXN1, MCM10, COQ5, SLC41A1, ZCCHC8, TTPAL, RRAGC, LMBRD1, LEPROT, PTGS2, C11orf87, MANEAL, WDTC1,
ALDH9A1, XPO5, SCHIP1, ALKBH1, SVEP1, FAT3, VCPKMT, CADM2, C1orf50, BRAP, YEATS4, CEP41, EYA1, SOWAHC, ITPR2, KIF26B, SLC8A2, ENSG00000258539, UTY, PCDHGA3, MBTPS1, YRDC, DCLK1, ZNF133, ZNF426,
BAZ1B, FAM76B, DDX42, DBT, PFKP, LRP2, SCN3B, ZNF649, SRPRB, PAQR8, ROBO2, SH3BP5L, MSANTD3-TMEFF1, TEX10, KIZ, CDC45, PCDHGA11, RCOR3, CX3CR1, EPB41L4A, CAMK1D, THAP3, ARSB, ENSG00000286132, USP16,
KLHL9, ATP6V0A2, MNT, NHS, TMEM271, TSHZ1, GUCA1A, TCP1, GPR158, WAPL, ODF2L, ALDH5A1, SPTLC3, SRC, STAM, KCNH5, MMRN1, CNNM3, ADCY3, GABRA4, C1GALT1C1, FMN1, MED17, KIFAP3, PRMT5,
SEH1L, TRMT5, HADH, RIOX1, COL11A1, MAPK8IP2, FLNC, CTNND2, SRSF10, CRBN, CSPG4, ZW10, PCDHGC4, BCAN, ANKS1A, PKN2, SCN5A, ARRDC2, PEX14, NRXN3, FGF13, TMCO6, ENSG00000283761, MBD5, DOK5,
TMEM62, NAAA, FOXO4, MYBPC3, VPS39, ENSG00000285238, ARMCX2, HMOX2, PPM1A, LPP, FOXG1, DCUN1D5, WDR6, NEDD9, UBE2O, PREX1, LPCAT2, OSGIN2, TLN2, PIGK, CLVS2, CDK9, H6PD, RAB9B, FNIP2,
TMEM161A, GART, PPT2, DUSP19, PDE3B, PDGFC, PCDHA7, MMS19, E2F6, ADCK1, OXSR1, PSMD4, OLFM3, KCTD5, KCTD20, HOXC13, APLP1, EFNB3, RNF10, NOL6, PICK1, TRMT6, TSEN15, SHISA5, STUM,
FGFR3, PDCD6, AGAP2, PLEKHG4, DYNC2H1, PPP1R17, ENSG00000260861, TMEM179B, GABRB2, MTMR12, NOP58, RPP40, RABAC1, SRF, PI4KB, OGFOD1, TFE3, PCDHGA5, CAT, RNF157, MCM3AP, ANGPT2, MTBP, SMIM14, LSM11,
INIP, GPR37, MIPEP, CDON, SORBS1, CASD1, ENSG00000258790, MAVS, COL1A2, SRBD1, GOLM2, RBM38, SLC25A16, EIF2S3B, ACAD10, RORB, SMAD9, AFF3, ARFGAP2, ADAMTS12, COL4A4, CNTNAP5, ULK2, ABCA3, HDAC6,
ADH1A, NINL, ZFC3H1, LIG1, MAU2, ENSG00000258529, ATXN10, EPB41, CAPN1, DCAF10, DNAJA4, ATRIP, PRORP, MTMR6, FKBP2, CCZ1, KHNYN, ALS2, PHF13, CNNM1, CELF2, PAX6, CRTAP, SUGP2, SIPA1L2,
PPP1R21, ENSG00000257207, DRD1, SERPINB9, ASPA, HAUS2, UBA6, CBLB, OPA1, MAP2K1, PCGF1, PAK1IP1, NEMF, CSF1, CNTN5, PPFIA2, SGIP1, BACE1, ARHGEF1, PTCHD4, SYNPR, IPO11, BMP7, ERG, SULF2,
UBE3B, DAGLB, FH, WAC, MATCAP1, UEVLD, LRCH2, KCNJ6, STX12, GRM1, HNRNPR, FZD4, SLC9A1, DHRS4L2, KCNV1, ABL1, KCNK1, RANBP1, IFT54, GPR34, CD99L2, EIF1AY, PLAA, GRM4, ABRACL,
PEX13, CD24, ATCAY, AKAP8, FHIP1B, VWF, STARD9, KBTBD12, ECM1, DNAJC21, RCBTB1, GUCA1ANB-GUCA1A, ZNF562, ENSG00000285505, COL5A2, PPARG, PDGFRA, MARCHF5, SMPD1, GNPTAB, SLC7A2, GLIPR1L2, ECD, DNAJC27, TRPC1,
BMPR2, RIN3, MYO1B, PIP5K1B, ATP1A2, OCRL, COG5, ARF1, MRPS2, TIGAR, INTS5, HAUS6, PARN, NELFCD, POGLUT1, SAMHD1, SNRPF, DACT3, KCNA4, RAB2A, IGSF1, FBXO9, TMEM18, H4C16, ATP6V1E1,
EXT2, PGK1, GNB4, ACTR1B, TSPAN6, ENSG00000283201, COL21A1, ACIN1, MGME1, GPLD1, NELL2, PCDH19, PCCA, SOD3, NISCH, ASB7, LUM, FAM171A1, IRX2, TIMM8A, UBE2E1, MAPT, HECTD3, PTPRU, TSR2,
FOXO3, ST13, NPY5R, PDSS1, FARSB, SLC44A5, TATDN2, GGA2, IFRD1, ZNF407, HACL1, ZNF236, CADPS2, EXOC1, ZNF226, PRKX, ENSG00000271741, ZNF234, FAM117B, ENAH, RPGR, MYO1D, PCDHA12, LLGL1, POLR3D,
COPS2, SPR, RACGAP1, TLR7, ISLR, RIC8B, TBC1D4, RGS5, PNN, ENSG00000284989, FHIP2B, SLC25A37, RADX, COPG2, ADRB2, CORO1A, RPA1, TVP23C, FBL, DOCK4, THG1L, DGCR8, FAM216A, ENSG00000289697, UBR3,
LOX, ATP2B2, SEZ6L, RXYLT1, RASD2, DCTN2, SH3BGRL3, LSM14A, LEPR, PCDHA9, ANKRD13C, STON2, CCDC88A, DCTN1, FRY, USP9Y, RAB6B, UBE2I, VPS13B, JAKMIP3, C3orf70, ZFYVE16, RRAGB, GTF3C3, ZCCHC10,
HNRNPUL2, USP28, ZNF875, SEMA3F, DERL2, TFIP11, STEEP1, DAPK1, DCHS1, HK2, OLFM1, ZNF263, PARP8, LRRCC1, PYGL, MSANTD2, NFXL1, HDAC1, RPAP3, RAB5C, LIG4, STX17, MTERF3, PSMD9, RHOC,
PALS2, PRR15, HELQ, FOXC2, SPOCK2, PGBD5, NDUFS1, TRIP13, ZNF140, SLC1A3, SDC2, CSPP1, KHDRBS3, LRP12, ZYX, LAMA4, RBBP6, MTURN, EPHA4, MSANTD4, OTUD6B, ACOX1, NCK2, VMP1, STXBP3,
NOAZFP, RBM4, MAML1, NIPAL2, FLT3, TOGARAM1, METAP1, WIPF1, ZNF646, EXTL1, PPP2R3A, P2RX5-TAX1BP3, SYNE2, USF1, RPL12, PI15, SRSF7, B3GNT2, MAP9, PCGF2, ABCC5, FBXO33, XPNPEP3, SLC44A1, ENPP5,
NBPF8, TRPC4, RALYL, GPR161, CCDC80, CCSER1, PPP2CA, INPP5A, ELP2, PIK3CB, ENSG00000273398, PASK, VAMP1, ADGRB3, TGDS, PCDHGA6, GTF3C1, SRR, TOPBP1, EPC1, CCDC85A, SNAPC3, SLC25A44, CNOT6L, BBS7,
NAP1L3, NUBP1, ZNF483, YPEL5, TDRD7, NOVA2, SEC63, PTCD3, CNOT1, BICRAL, TAGLN2, ZDHHC8, POMGNT1, GRHPR, CFAP91, KLF5, HOMER1, HOXB3, CFAP96, DHRS7, ENSG00000260914, LPAR5, PCLO, LIMS4, APOB,
POLR3A, NDUFA5, DTNBP1, RUSC1, FAM124A, HES4, CACNB2, MPLKIP, SQLE, MRFAP1, ABCC9, BUB1B, C2CD5, GALK2, SYN2, MITF, CACNA1E, TADA2A, ADSL, RTKN, ARFGAP3, IFIT1, PGBD4, GNG2, CABIN1,
INO80B-WBP1, ARHGAP26, WDR17, BOD1L1, TBP, PHF10, STARD10, MDM2, DTWD2, PIGP, UBE3C, FKTN, SNAP29, NEK3, RPS6KA2, C2CD3, BPNT2, CNOT2, BCCIP, ARPC1B, CKMT1B, ITM2C, AP5M1, BEND3, RSL1D1,
NOL4L, RAB10, PLK2, HYCC2, B3GLCT, MTR, ENSG00000251569, PTDSS2, DCX, ALDOA, TMEM35A, DCXR, FOXJ3, MRPS26, GNG4, RAB18, RBMS3, MARVELD1, SOS2, ALK, ID2, ARL15, SCOC, PTK2, TRIM63,
PTPN11, MKI67, ANKAR, ESCO2, MAPKBP1, CTXN1, MINDY2, RBMXL1, VPS13C, ZNF469, SV2B, PSMD11, MYO5C, ZNF763, GK, CDH7, TMEM268, CDC50B, EPRS1, NRIP1, ATP8A2, ZNF681, ZDHHC22, BRCC3, DPY19L3,
HMCN1, TAF4, TBCE, HERC3, SOX5, SHC3, PACRG, PCNX2, PURG, SYNJ2BP, BCO2, ACAD9, WDR11, SLC39A13, XPO1, NRDC, DYNLT2B, CHD1, SYNPO2, CDC73, DFFA, SNAPIN, TTBK2, PCDHB7, NFATC3,
SLC4A10, GRIA4, PSME4, MTRES1, TMEM135, GPR137C, RRBP1, CFL2, PAG1, ABHD2, DYNLT3, CSDC2, ELN, FBXO10, QTMAN, SUN1, NBEAL2, PTGFR, SLC35B4, FAM193A, SGO2, FMNL2, OPTN, ATRX, JAM3,
NFASC, TTC27, SVOP, SPECC1L-ADORA2A, TM4SF19-DYNLT2B, SORCS1, ATXN2, CDH20, IFNGR1, INPP5B, UGDH, MEIS2, CSMD3, BAHD1, PRUNE2, KLHDC2, KBTBD3, CENPE, TAB3, FILIP1, RESF1, PLCB1, PDE1C, NIBAN2, FOXO3B,
HHAT, UBTD2, USP8, ARMC8, CEP126, MAP2, MCF2L, PRPSAP2, GINM1, GALNT7, PHYHIPL, TAMM41, INSIG2, CSNK1G1, RNASEK, PCYOX1, STK25, AP4B1, NARS1, RPL36AL, FUCA2, ABI3BP, ADGRB1, ABCA9, DNM1,
TACC2, TENT4A, BAG4, ZNF24, SSU72, MYO18A, GPATCH1, QRSL1, MTRR, STIM2, TPP1, ASXL3, NEDD1, KDM1B, PSMD10, ZBTB21, GSG1L, ERI2, SHCBP1, UPF1, INTS3, KCNH1, PPP1R1B, UAP1L1, IGSF9B,
FHOD3, POLE2, INTS7, RGS1, EPN2, CCNQ, ENSG00000258864, ANK2, LY75, BCAS1, ING3, TBC1D24, KYNU, ENSG00000258465, RBPMS, ST8SIA2, ARL8B, RCHY1, SNX29, NMT2, ZFP91-CNTF, CAP2, MAPK1IP1L, BIRC2, ACYP2,
MTO1, ZNG1A, FKBP14, KATNBL1, SPRED3, ADIPOR1, TMED9, SNX7, WASL, LANCL2, TWF1, EXOC2, RALGPS2, RAPGEF4, DDX60, LRRTM2, C10orf71, PLCG2, TIMM17A, ARPC4-TTLL3, DBI, RAB12, DMWD, CHM, GRB2,
PAM, MMP9, ENSG00000266086, MN1, KDM4B, DMTF1, ZRANB2, LAPTM5, MTCL1, CLMP, POTEJ, USP24, RBM28, CSNK2B, SEC24A, CENPS, GLI2, CNBP, LARP4B, ZNF704, CRACD, PRRC1, WDR46, GRHL1, ENSG00000266997,
IDE, KTI12, PLB1, ERO1B, MEST, NCKIPSD, GATD1, PLBD2, SAP130, IDS, TAPT1, OBSCN, PCGF5, FRRS1L, PPL, SLC1A2, GSS, IDH2, FAM131B, GPM6A, RASA2, LAMB3, CACNA2D1, CD36, AC132217.2,
MTM1, NANOS1, SEPTIN4, PCDHA4, CLSTN2, ARMC2, SLC6A1, NLGN1, STX7, ELOVL7, HACE1, ELP1, PLPPR1, KCNK15, INPPL1, VAPA, LIN52, CFH, SLC17A5, NAXD, CNTLN, RNASEH2A, INSM2, DNAJB5, DDHD1,
MDH2, RAB3GAP2, TRIB2, BBS12, SLC9A7, GABRA1, SOX11, ELOVL5, MCC, SCRN3, SLCO4A1, PDE1A, TTC21B, KLHL31, DCHS2, SLITRK4, KCNQ5, ENSG00000196826, RNF145, SEL1L, DNA2, LY75-CD302, HEBP2, ADH1B, TIAM2,
ICA1L, VPS13D, ADAMTS5, KAT14, NKAP, NYAP2, UBE2V1, GOLGA6L9, PCDHGB5, TBC1D20, ATP8B1, ATP6V1H, MGAT2, SAP30, PRKAR2A, RELN, IL1RAPL1, ACAA2, ZNF26, CCNB1IP1, COLEC12, PSAT1, SALL1, GLRA2, ADA,
ZDHHC2, TRMO, APBB3, PPIL1, SAFB2, TCFL5, TM9SF2, KREMEN1, PPM1K, PRRC2B, SYTL5, PGM2, ATE1, TGFA, SLC25A46, LIMS3-LOC440895, WDR35, MRPL50, GDAP2, VPS37A, ENSG00000289282, CACNG7, NCBP3, PI4KA, ENSG00000289653,
KLHL5, CDC7, EIF4G3, LRPPRC, RTN4RL1, PRPF38A, COL12A1, RASAL2, CCDC171, ARHGAP20, ZNF189, SF3B4, PCDHAC1, APBB2, ARFIP1, FSD1L, ZC3H15, CMTM3, ZNF79, ADCYAP1R1, RMI1, SRPK2, MRPS22, DYM, TUBA4A,
PTEN, ACVR1, TIA1, PMS2, AZI2, ARSK, TMEM150C, NAB1, NAF1, PLAGL1, PLXNB3, ELF2, ZNRD2, PCDH18, NABP1, GBF1, HEXB, TRAM1, EPB41L1, RDH10, PCDHA2, LAPTM4A, ERGIC1, CAB39L, TSPYL5,
TMEM178B, HEATR5B, CCDC50, DUSP3, SGMS2, ENSG00000260272, ST18, KIAA0586, ALG8, SLC6A17, SLC35D1, ABCA5, FSTL5, KLHL2, SNX13, ENSG00000144785, RARA, ADGRF5, CD163, ANKRD6, GSN, ATXN7L3, ZBTB7C, SULT1B1, TSPAN13,
ERMARD, GOLPH3L, TAF6L, ORMDL1, NUP205, PCDH8, CYTH2, RAPGEF2, OPRD1, NELL1, FNIP1, ACTR3B, NCAM2, TMTC2, UTP20, ENSG00000272741, C6orf136, BCAS3, TAF2, CSMD2, CKMT2, ERN1, NCOA6, ZNF641, FBXO21,
FBLL1, ARHGAP31, COMMD3-BMI1, ACTA2, ASCL1, ELMOD2, DMD, COMMD9, NFYB, SUSD1, KATNAL1, RYR3, ADH6, PNLIP, RBM5, CCDC90B, GEMIN2, PRR16, MFN1, ENSG00000268279, SCNN1A, NKAIN2, ENSG00000290183, CADPS, TMEM14A,
A2M, PSME3IP1, BCAS2, GPBP1L1, FOXN3, PIGA, REPS2, ENSG00000286001, LGR5, CNNM2, BSN, GREB1, SAMD8, SLC35B3, PRSS8, MAP1A, CREB3L1, PLEKHF2, BMPER, RAI1, ENSG00000288636, CCNJ, NMNAT2, DMRT3, SSX2IP,
SLC16A12, MTFR1L, CELF3, EPHA6, LOC122539214, WT1, PABIR2, MIER1, DHX15, ENSG00000284461, PPIL4, TLE1, PHF19, PANX1, NPDC1, RPS6KA6, ADGRL4, PCDH11X, ZIC2, CDC37L1, AKTIP, ABCB10, F2R, HECW2, LGR4,
MAP4K5, ACBD7, NOMO3, ZNF624, RPS10-NUDT3, STRBP, PXMP2, GABBR2, ENSG00000282034, MAN2A1, CDC123, BRF1, IPPK, PDHB, FMN2, RAB39A, REG1B, EAF1, CIBAR1, TAFA4, TCTN2, EFCC1, ENSG00000279073, SRP54, ENSG00000285791,
C4orf50, VWA8, IQSEC1, FANCE, RANBP6, SRGAP2C, SERBP1, ESRRG, PCDHA3, PCDHGB7, KIF20B, ATP6V1F, HIVEP2, UNC5D, NEDD4L, MTHFD1, CDH13, WIPI2, TNIK, ALDH3B2, PARP9, DPP8, CNTN1, HSPA14, CPNE2,
CLASP1, ENSG00000274944, PPAT, SALL2, SLC9B2, KICS2, RIMBP2, ZNF99, STAB1, NFAT5, ARHGAP9, DBR1, STARD13, ZZEF1, MICOS13, ROCK2, N4BP2L1, DKK3, ADCYAP1, NEXMIF, FAM177A1, MOCS3, REC8, ERMAP, ZCCHC12,
ATP10D, FAM149B1, BRPF1, USP54, ANKRD29, THOC2, G2E3, SLC17A7, SLC9A6, UBAP1, GUF1, CEBPB, ACACB, CRYM, GEMIN5, AKIRIN2, NOVA1, ZFY, KIF11, WNT10B, CHMP4B, UGT8, ENSG00000241489, MTMR1, EIF5A2,
PLCB3, TMX3, NXPH4, MRPL28, WWP1, DAD1, IDI1, TLK2, FOXF2, RIOK1, MAFG, NDUFV2, ZKSCAN3, NEDD4, MAN1A2, HOOK3, TMEM145, DAAM1, MBOAT2, PCDHA11, MYPOP, ZNF251, HDAC8, IFT81, FOXL2,
CLCN4, LIN7A, MACIR, MIS12, SARAF, KCNMA1, CHST10, UNC13C, ADAM9, QTRT1, KLHL12, CCPG1, LGALS8, BMP8B, SKA2, SUV39H1, SUSD5, PDHA1, GNS, KCTD8, SMU1, OR2L2, MIER3, PRTG, ENSG00000260729,
ENSG00000273217, ARID4A, MICU2, NTAQ1, CYFIP1, INTS13, TLK1, EFR3A, RIMS3, ENOX1, LANCL3, TMEM215, PGAP1, EIF4E3, ADGRV1, SNAI2, PAPOLG, ANTXR1, ARFGEF2, SMIM8, EPHA7, ATP6V0A1, ENSG00000131152, CD109, MPDZ,
GFRA1, HS3ST1, ST7L, TNFRSF11A, SMOC1, CHST11, WDR90, GYG1, DHRS4, ZNF710, ZNF154, SH3GL3, LRRTM3, ENY2, SLC35A3, PAN3, VIRMA, IFNAR2, GPR6, FOXK2, UBE2QL1, SIPA1L3, MBIP, GRIK3, CCN4,
CDCA2, HP1BP3, HLTF, NTNG1, TUBG1, PTGR3, RRP8, PEDS1-UBE2V1, RFK, ITGBL1, MLC1, CAPN7, DHX9, GPC3, CCNYL1, ACOT11, STK38, NFX1, TOPORS, C1orf122, USP13, TBC1D15, MSH6, CDK2AP1, VAMP3,
ABCF2-H2BK1, CAMKK2, TRIP12, DMXL1, PTPRZ1, BPNT1, ZFHX2, GALNT17, PDRG1, LDB3, TMEM158, MICU3, DIP2C, PDE8B, SEC31A, NGF, WDR26, ARFIP2, ARPP21, CDH6, CNTFR, TGFBI, SLITRK1, KIF5C, METTL22,
PFKM, SCAP, AUTS2, ST6GAL2, TMX1, GTF2H2, WRNIP1, ING5, RAB4B, TTYH3, ENSG00000267561, SEC23IP, THSD8, ANLN, LCORL, PALM, NOTCH2NLA, TRAPPC2, LAMB2, POLH, NBR1, LPAR1, GMPS, GPR3, NGLY1,
FMOD, TMC8, ZNF605, CAMK2N1, CDKL2, CRIPT, DZIP3, DCAF5, GCNA, NIPA1, MGRN1, METTL2A, PHLPP2, C1orf198, AKAP6, ENSG00000288721, ESRP1, ZNF334, GRM5, GPR63, DNM1L, NAPEPLD, RABEPK, TTLL7, SNRPC,
ARID1B, CAMSAP3, PHF2, ENSG00000288698, BLOC1S5-TXNDC5, SIK3, NBEA, GRM7, PRXL2A, PTGES3, RARB, ZNF518B, ENSG00000197991, ENSG00000285000, BCOR, ACP2, PRELID1, ELAVL2, PRPF39, BCL2, PCMTD2, TUBA4B, PRMT3, AMN1, HLCS,
PIGQ, NAA35, MAP2K4, MBTPS2, USP32, GOT2, PCDHGA8, ADCY1, TMEM200C, LUC7L3, KLHL8, ABCD2, SLC16A9, NUDT6, SLC4A8, POLR2B, IGF1, DPYSL5, AMER2, ACSS2, CCDC127, KHSRP, PCDHGA1, NDRG4, IRF7,
ENSG00000255330, FBXW9, DCLK3, KCTD6, FBXO32, STAT5B, FAXC, TPRG1L, FGA, ARHGEF9, SERPINA5, CHST3, LUC7L, CLDN3, C3, COL19A1, BUB1, SEMA6B, TMX2-CTNND1, SCN1A, GABPB1, ASB3, ZNF398, RASGEF1B, TVP23C-CDRT4,
NPAS3, MAP3K1, PIGZ, PPP6R3, CCDC92, CDYL2, BMPR1A, NUP133, RIMS2, BMP2, GRSF1, NONO, IL24, ARHGEF11, RIPK1, RAB35, LARS2, PRPF40A, INSR, NLRC5, GPD1L, LMAN1, ENTPD6, SNAP91, ZNF493,
ADAMTSL3, LEO1, CREG2, BTBD8, ZSCAN26, ENSG00000285082, PLEKHM3, KCNC2, CUL4B, PLXNA3, USP14, SCAI, MRPS14, TMEM196, FRMD4A, SMPD4, HSPE1-MOB4, ABTB2, CTC1, MMP16, SYTL2, KLHL26, IFT56, DDA1, TAFA1,
ZNF711, TVP23B, TP53INP2, GIN1, TMEM47, FANCL, SNX8, NOTCH2NLC, ZNF43, SLC71A1, DUSP16, HMOX1, PRPS1, MCM4, PODXL, INSM1, EDEM1, ALDH1A1, ASPHD2, LMF1, SUZ12, ENSG00000285982, RIMS1, ENSG00000290315, PSMD12,
AGTPBP1, CTNND1, SIAH1, MLLT10, GDPD1, ENSG00000267120, ENO2, RAP1GDS1, SMOC2, NOTCH1, ASB8, HNRNPH2, GPRASP3, KIF16B, NEO1, MST1R, KIAA1549L, GFM1, MDH1, C2CD4A, SPOCK3, ADAMTS19, PRKACA, C19orf12, AP3B1,
PORCN, PPM1M, KLHL25, PCBP2, PPFIA1, LGALS12, SSBP3, RBM15, SESTD1, CHRNB1, ISOC1, NCOR1, SLC25A17, PTPRC, SYT1, NYNRIN, SAMD12, SAMD9L, PSD2, CTPS2, TPBG, CACNA1H, HDX, PPP4R4, ENSG00000284057,
CD200, EIF3H, INS-IGF2, CPAP, FBLN5, TRPC4AP, GAS7, GPR68, HS6ST2, VXN, VTI1A, COPG1, UBR2, SLC38A6, ENSG00000284431, COL8A1, DOP1A, ALKBH5, DENND4C, RNF20, BECN1, THAP2, DISP1, SACK1D, MAGIX,
ASPNAT, CABLES1, ARID4B, SORBS2, WDR7, DNAJB9, EIF2AK3, AHCYL2, PEX3, MYEF2, ADAM32, CARF, LSM8, ANO6, PRDX2, CHL1, RAD50, SLC35F6, PELI2, CLIC2, EIF3M, ZNF436, RGS6, TUG1, FBH1,
ELOVL6, ZNF385D, BCORL1, C3orf80, FER, ENSG00000288695, TMEM131L, CORO1C, ACSL1, STAT1, TRIM45, CDC25B, YIPF6, TMEM176B, RNF34, MYRIP, UBE3D, THBS2, MAN1C1, GINS1, FZD7, VPS36, SIRPB1, RSC1A1, MOBP,
CAPS2, TCTN3, SH3BGRL2, ZNF17, PPP2R5E, PICALM, RPS27A, NEXN, LSG1, ARMC5, TMEM131, CFAP20, EIF5AL1, TYW5, PHKB, TIMCC, DYRK4, NKRF, APH1B, STIP1, ANKRD1, PGR, TIMP2, CCT8, PMS1,
PTER, PCDHA5, CCDC47, GAD2, BCL2L2-PABPN1, WBP11, SLC17A6, CCDC144A, DYNLL1, GOLPH3, ANKHD1, EXT1, DHX35, GPRASP1, SLC8A1, KDSR, CPLX2, ALPK1, NRBP2, MDFI, NCALD, PTGS1, HSDL2, TWSG1, RHBDL3,
ARHGEF38, HACD2, C8orf44-SGK3, SPATA20, GABRB3, PARP4, KCTD16, RCC2, ITSN1, SEPTIN10, NCAPD2, SYNRG, POLR1G, RRN3, ASB1, CTNNAL1, TRPM7, TMED4, SRRM4, PHKA1, FGF1, PLEC, DOK6, RNASE1, LRRC4
